Organism: Homo sapiens
Source: DisGeNET, all sources
Class: Disease or Syndrome

Score 0.1 to 0.3 (18):
- ABCA4 (ATP binding cassette subfamily A member 4)
- CTSD (cathepsin D)
- FKTN (fukutin)
- RS1 (retinoschisin 1)
- LARGE1 (LARGE xylosyl- and glucuronyltransferase 1)
- STUB1 (STIP1 homology and U-box containing protein 1)
- POMT1 (protein O-mannosyltransferase 1)
- ARSG (arylsulfatase G)
- POMT2 (protein O-mannosyltransferase 2)
- POMGNT1 (protein O-linked mannose N-acetylglucosaminyltransferase 1 (beta 1,2-))
- SLC7A14 (solute carrier family 7 member 14)
- FKRP (fukutin related protein)
- CEP78 (centrosomal protein 78)
- REEP6 (receptor accessory protein 6)
- HGSNAT (heparan-alpha-glucosaminide N-acetyltransferase)
- CFAP418 (cilia and flagella associated protein 418)
- LAMA1 (laminin subunit alpha 1)
- MIR204 (microRNA 204)

Score below 0.1, mostly text-mined (6):
PLXNA2, RPE, KDR, OPA1, VEGFA, CYP4V2

Disease: Atrophic retina
UMLS: C0521694
